Disease: hand-foot-genital syndrome
Species: Rattus norvegicus
Database: Alliance of Genome Resources disease annotations
Description: A syndrome characterized by distal limb defects (short thumbs and first toes, clinodactyly of the fifth fingers, delayed ossification of the wrist and ankle bones), urogenital defects and that has material basis in heterozygous mutation in the HOXA13 gene on chromosome 7p15.
Identifier: DOID:0060739
Synonyms: hand-foot-uterus syndrome; HFG; HFGS; HFG syndrome; HFU; HFU syndrome
Parent terms: is a autosomal dominant disease; is a syndrome; is a Congenital Foot Deformities; is a Urogenital Abnormalities; is a Congenital Hand Deformities; is a Multiple Abnormalities
Evidence codes: IEA electronic annotation

Associated genes (1):
- Hoxa13 (homeo box A13): implicated via orthology, IEA based on HOXA13 (Hsa), Hoxa13 (Mmu)
